Organism: Escherichia coli K-12
Source: Gene Ontology annotations
Aspect: biological process
Evidence codes: IBA biological aspect of ancestor; IDA direct assay

Genes annotated directly (3):
- glpT (sn-glycerol 3-phosphate:phosphate antiporter): involved in, IBA
- uhpC: involved in, IBA
- uhpT (hexose-6-phosphate:phosphate antiporter): acts upstream of or within, IDA PMID:3522583 | involved in, IBA

GO term: glucose-6-phosphate transport
The directed movement of glucose-6-phosphate into, out of or within a cell, or between cells, by means of some agent such as a transporter or pore. Glucose-6-phosphate is a monophosphorylated derivative of glucose with the phosphate group attached to C-6.
Identifier: GO:0015760
Parent terms: is a hexose phosphate transport
